Organism: Homo sapiens
Source: Human Reference Atlas ASCT+B tables
Organ: palatine tonsil.copy

Protein markers (6):
- KRT18 (keratin 18)
- KRT8 (keratin 8)
- Vimentin
- Desmin
- KRT19 (keratin 19)
- KRT7 (keratin 7)

Cell type: fibroblast, palatine tonsil.copy
Located in: diffuse lymphoid tissue
